Organism: Mus musculus
Source: miEAA, miRBase Seed family mature

microRNAs (1):
mmu-miR-3964

microRNA set: UAAGGUA
